GO term: cyclodextrin metabolic process
Species: Mus musculus
Database: Gene Ontology annotations
Description: The chemical reactions and pathways involving a cyclodextrin.
Identifier: GO:2000900
Synonyms: cyclodextrin metabolism
Parent terms: is a oligosaccharide metabolic process; is a glucan metabolic process
Aspect: biological process
Evidence codes: IMP mutant phenotype

Genes annotated directly (1):
- Npc1 (NPC intracellular cholesterol transporter 1): acts upstream of or within, IMP PMID:21697390
